Relations of Homo sapiens FBXL6 in curated interaction databases, through Pathway Commons

FBXL6 interacts with APEX1 (BioGRID) [PMID 28986522]; ATG7 (BioGRID) [PMID 33961781]; BRD2 (BioGRID) [PMID 31753913]; CACNG7 (BioGRID) [PMID 33961781]; CAMKK1 (IntAct/BioGRID) [PMID 26496610]; CCNA2 (BioGRID) [PMID 31181401]; CDK4 (BioGRID) [PMID 31181401]; CIAO2A (BioGRID) [PMID 33961781]; COPS6 (BioGRID) [PMID 33961781]; CUL1 (BioGRID) [PMID 29103612, 32576198]; D2HGDH (BioGRID) [PMID 33961781]; DHX9 (BioGRID) [PMID 33568778]; EIF3E (IntAct/BioGRID) [PMID 26496610]; ESR1 (IntAct/BioGRID) [PMID 31527615]; ETV6 (BioGRID) [PMID 18426905]; F12 (BioGRID) [PMID 33961781]; FASN (BioGRID) [PMID 33568778]; FTL (BioGRID) [PMID 33961781]; H4C1 (BioGRID) [PMID 30804502]; H4C11 (BioGRID) [PMID 30804502]; H4C12 (BioGRID) [PMID 30804502]; H4C13 (BioGRID) [PMID 30804502]; H4C14 (BioGRID) [PMID 30804502]; H4C15 (BioGRID) [PMID 30804502]; H4C16 (BioGRID) [PMID 30804502].
FBXL6 interacts with H4C2 (BioGRID) [PMID 30804502]; H4C3 (BioGRID) [PMID 30804502]; H4C4 (BioGRID) [PMID 30804502]; H4C5 (BioGRID) [PMID 30804502]; H4C6 (BioGRID) [PMID 30804502]; H4C8 (BioGRID) [PMID 30804502]; H4C9 (BioGRID) [PMID 30804502]; HASPIN (IntAct/BioGRID) [PMID 26496610]; HES6 (BioGRID) [PMID 33961781]; HNRNPU (IntAct/BioGRID) [PMID 26496610]; HSP90AA1 (BioGRID) [PMID 31181401, 32576198, 33568778]; HSPD1 (BioGRID) [PMID 31181401]; IRS4 (BioGRID) [PMID 33568778]; KBTBD7 (IntAct/BioGRID) [PMID 26496610]; KRT6C (BioGRID) [PMID 32576198]; MPHOSPH8 (IntAct/BioGRID) [PMID 26496610]; MYBBP1A (BioGRID) [PMID 33568778]; NEUROG3 (BioGRID) [PMID 33961781]; NLRP3 (IntAct/BioGRID) [PMID 26496610]; NPAS1 (BioGRID) [PMID 33961781]; PARP1 (BioGRID) [PMID 33568778]; PNO1 (BioGRID) [PMID 32576198]; PRIM1 (BioGRID) [PMID 32576198]; RAB9B (BioGRID) [PMID 32576198]; RAF1 (BioGRID) [PMID 36244648].
FBXL6 interacts with RBM4B (BioGRID) [PMID 33961781]; SENP3 (BioGRID) [PMID 33961781]; SKP1 (IntAct/BioGRID) [PMID 19159283, 26344197, 27705803, 32576198, 33961781]; TFG (IntAct/BioGRID) [PMID 26496610]; TFPT (BioGRID) [PMID 33961781]; TP53 (BioGRID) [PMID 33568778]; TRIM25 (BioGRID) [PMID 29117863]; TSC2 (HPRD) [PMID 18381890]; UBE2A (IntAct/BioGRID) [PMID 26496610]; VDAC2 (BioGRID) [PMID 31181401]; ZNRD2 (BioGRID) [PMID 33961781].
FBXL6 is in a complex with CUL1 (IntAct) [PMID 11961546, 14681455, 15520277, 32576198, 33234069, 34445249]; RBX1 (IntAct) [PMID 11961546, 14681455, 15520277, 32576198, 33234069, 34445249]; SKP1 (IntAct) [PMID 11961546, 14681455, 15520277, 32576198, 33234069, 34445249].